Organism: Homo sapiens
Source: Alliance of Genome Resources disease annotations
Evidence codes: IAGP association of genotype and phenotype

Associated genes (1):
- TSPAN12 (tetraspanin 12): implicated, IAGP

Disease: exudative vitreoretinopathy 5
An exudative vitreoretinopathy that has material basis in heterozygous mutation in the TSPAN12 gene on chromosome 7q31.31.
Identifier: DOID:0111408
Synonyms: EVR5
Parent terms: is a exudative vitreoretinopathy; is a autosomal dominant disease
